Organism: Rattus norvegicus
Source: Gene Ontology annotations
Aspect: molecular function
Evidence codes: IBA biological aspect of ancestor; IDA direct assay; IEA electronic annotation; ISO sequence orthology

Genes annotated directly (3):
- Sucla2: enables, IEA
- Suclg1: enables, IDA PMID:17403370; IDA PMID:7430155; IEA; IBA; 1 more
- Suclg2: enables, IDA PMID:17403370; IDA PMID:7430155; IEA; IBA; 1 more

GO term: succinate-CoA ligase (GDP-forming) activity
Catalysis of the reaction: GTP + succinate + CoA = GDP + succinyl-CoA + phosphate.
Identifier: GO:0004776
Parent terms: is a succinate-CoA ligase activity
